# central sleep apnea

Organism: Xenopus laevis
Source: Alliance of Genome Resources disease annotations
Evidence codes: IEA electronic annotation

A sleep apnea that is characterized by a malfunction of the basic neurological controls for breathing rate and the failure to give the signal to inhale, causing the individual to miss one or more cycles of breathing.

Associated genes (1):
- nos3.L (nitric oxide synthase 3 L homeolog): marker via orthology, IEA based on NOS3 (Hsa)

Further genes annotated to more specific terms (8):
- lbx1.S (ladybird homeobox 1 S homeolog)
- bdnf.L (brain-derived neurotrophic factor L homeolog)
- bdnf.S (brain-derived neurotrophic factor S homeolog)
- phox2b.S (paired like homeobox 2B S homeolog)
- lbx1.L (ladybird homeobox 1 L homeolog)
- phox2b.L (paired like homeobox 2B L homeolog)
- myo1h.L (myosin IH L homeolog)
- myo1h.S (myosin IH S homeolog)

Identifier: DOID:9220
Synonyms: central alveolar hypoventilation; central alveolar hypoventilations; Central Alveolar Hypoventilation Syndrome; Central Apnea; central apneas; Central Sleep Apneas
Parent terms: is a sleep apnea
Child terms with annotated genes: congenital central hypoventilation syndrome (8)
